# RNA polymerase I core promoter sequence-specific DNA binding

Organism: Macaca mulatta
Source: Gene Ontology annotations
Aspect: molecular function
Evidence codes: IBA biological aspect of ancestor; IEA electronic annotation

Binding to a regulatory region composed of the transcription start site and binding sites for transcription factors of the RNA polymerase I transcription machinery. This site is often referred to as the CORE element. In mammalian cells, the CORE element functions in conjunction with the Upstream Control Element (UCE), while in fungi, protozoa, and plants, the CORE element functions without a UCE.

Genes annotated directly (7):
- TAF1C (TATA-box binding protein associated factor, RNA polymerase I subunit C): enables, IBA; IEA
- TBP (TATA-box binding protein): enables, IEA
- UBTF (upstream binding transcription factor): enables, IBA; IEA
- SMARCB1 (SWI/SNF related, matrix associated, actin dependent regulator of chromatin, subfamily b, member 1): contributes to, IEA
- RRN3 (RNA polymerase I transcription factor RRN3): enables, IEA
- TAF1B (TATA-box binding protein associated factor, RNA polymerase I subunit B): enables, IBA; IEA
- SMARCA4 (SWI/SNF related, matrix associated, actin dependent regulator of chromatin, subfamily a, member 4): contributes to, IEA

Identifier: GO:0001164
Synonyms: RNA polymerase I CORE element sequence-specific DNA binding
Parent terms: is a core promoter sequence-specific DNA binding; is a RNA polymerase I transcription regulatory region sequence-specific DNA binding
